microRNA set: RAB11FIP1
Species: Homo sapiens
Database: miEAA, miRTarBase mature

microRNAs (95):
- hsa-miR-640
- hsa-miR-205-5p
- hsa-miR-4430
- hsa-miR-122-5p
- hsa-miR-3652
- hsa-miR-421
- hsa-miR-17-5p
- hsa-miR-4667-3p
- hsa-miR-1304-3p
- hsa-miR-130b-3p
- hsa-miR-7107-5p
- hsa-miR-4695-3p
- hsa-miR-4729
- hsa-miR-6807-5p
- hsa-miR-4438
- hsa-miR-194-5p
- hsa-miR-4292
- hsa-miR-302d-3p
- hsa-miR-4295
- hsa-miR-504-3p
- hsa-miR-29a-3p
- hsa-miR-149-5p
- hsa-miR-5100
- hsa-miR-24-3p
- hsa-miR-3135b
- hsa-miR-3942-3p
- hsa-miR-4284
- hsa-miR-3194-3p
- hsa-miR-6787-3p
- hsa-miR-106a-3p
- hsa-miR-6504-3p
- hsa-miR-1306-5p
- hsa-miR-7151-3p
- hsa-miR-1245a
- hsa-miR-4495
- hsa-miR-6890-3p
- hsa-miR-26b-5p
- hsa-miR-6805-3p
- hsa-miR-520a-3p
- hsa-miR-106b-5p
- hsa-miR-520c-3p
- hsa-miR-10b-3p
- hsa-miR-548ah-5p
- hsa-miR-526b-3p
- hsa-miR-379-3p
- hsa-miR-6849-3p
- hsa-miR-324-3p
- hsa-miR-3609
- hsa-miR-6791-5p
- hsa-miR-324-5p
- hsa-miR-520e-3p
- hsa-miR-6512-3p
- hsa-miR-302e
- hsa-miR-4796-3p
- hsa-miR-744-3p
- hsa-miR-130a-3p
- hsa-miR-372-3p
- hsa-miR-627-3p
- hsa-miR-93-5p
- hsa-miR-20b-5p
- hsa-miR-302c-3p
- hsa-miR-520d-3p
- hsa-miR-6720-5p
- hsa-miR-29c-3p
- hsa-miR-106a-5p
- hsa-miR-302b-3p
- hsa-miR-373-3p
- hsa-miR-6758-3p
- hsa-miR-5696
- hsa-miR-5193
- hsa-miR-8079
- hsa-miR-20a-5p
- hsa-miR-615-3p
- hsa-miR-411-3p
- hsa-miR-101-3p
- hsa-miR-6865-3p
- hsa-miR-29b-3p
- hsa-miR-3064-3p
- hsa-miR-4772-3p
- hsa-miR-7113-3p
- hsa-miR-3065-3p
- hsa-miR-520b-3p
- hsa-miR-301a-3p
- hsa-miR-1234-3p
- hsa-miR-380-3p
- hsa-miR-335-5p
- hsa-miR-302a-3p
- hsa-miR-519d-3p
- hsa-miR-4308
- hsa-miR-3666
- hsa-miR-5691
- hsa-miR-6736-3p
- hsa-miR-454-3p
- hsa-miR-301b-3p
- hsa-miR-410-3p
